Organism: Homo sapiens
Source: Harmonizome dataset GO Biological Process Annotations 2015
Set type: biological process

Genes (40):
A2M ACOD1 C1QBP C2 C3 C4BPA C4BPB C5 C6 C7 C8A C8B C8G C9 CCR7 CD37 CD46 CD55 CD59 CFB CFH CFI CFP CR1 CXCL13
FCER2 FOXJ1 HPX LTA NOD2 PPP2R3C PROS1 PTPN6 SERPING1 SPNS2 SUSD4 TNF VTN ZP3 ZP4

Set: regulation of humoral immune response
Any process that modulates the frequency, rate, or extent of a humoral immune response. (Gene Ontology, GO_0002920)
Link: http://amigo.geneontology.org/amigo/term/GO:0002920
